Organism: Mus musculus
Source: Mouse Genome Informatics, Mammalian Phenotype annotations of single-gene genotypes

Genes whose perturbation gives this phenotype (22):
- Flt1 (FMS-like tyrosine kinase 1): Flt1<tm1Jrt>/Flt1<tm1Jrt> PMID:7596436
- Pkn2 (protein kinase N2): Pkn2<tm1a(KOMP)Wtsi>/Pkn2<tm1a(KOMP)Wtsi> PMID:26774483
- Hif1a (hypoxia inducible factor 1, alpha subunit): Hif1a<tm1Rsjo>/Hif1a<tm1Rsjo> PMID:9606183; Hif1a<tm2Rsjo>/Hif1a<tm2Rsjo> PMID:9606183
- Tal1 (T cell acute lymphocytic leukemia 1): Tal1<tm2Wehi>/Tal1<tm2Wehi> PMID:10572089
- Arnt (aryl hydrocarbon receptor nuclear translocator): Arnt<tm1Mcs>/Arnt<tm1Mcs> PMID:9121557
- Fn1 (fibronectin 1): Fn1<tm4Hyn>/Fn1<tm4Hyn> PMID:17706958
- Kat7 (K(lysine) acetyltransferase 7): Kat7<tm1.2Avo>/Kat7<tm1.2Avo> PMID:21149574
- Bcas3 (BCAS3 microtubule associated cell migration factor): Bcas3<tm1.1Msin>/Bcas3<tm1.1Msin> PMID:29618843
- Nrp1 (neuropilin 1): Nrp1<tm1Hfu>/Nrp1<tm1Hfu> PMID:10518505
- Ccnf (cyclin F): Ccnf<tm1.1Sje>/Ccnf<tm1.1Sje> PMID:14993286
- Fbxw7 (F-box and WD-40 domain protein 7): Fbxw7<tm1Sje>/Fbxw7<tm1Sje> PMID:14766969
- Piezo1 (piezo-type mechanosensitive ion channel component 1): Piezo1<Gt(RST343)Byg>/Piezo1<Gt(RST343)Byg> PMID:24958852; Piezo1<tm1a(KOMP)Wtsi>/Piezo1<tm1a(KOMP)Wtsi> PMID:25119035
- Glmn (glomulin, FKBP associated protein): Glmn<Gt(OST109778)Lex>/Glmn<Gt(OST109778)Lex> PMID:22405651
- Yap1 (yes-associated protein 1): Yap1<tm1Smil>/Yap1<tm1Smil> PMID:16354681
- Ppp3r1 (protein phosphatase 3, regulatory subunit B, alpha isoform (calcineurin B, type I)): Ppp3r1<tm1Grc>/Ppp3r1<tm1Grc> PMID:11439183; Ppp3r1<tm2.1Grc>/Ppp3r1<tm2.1Grc> PMID:15030770
- Ptk2 (PTK2 protein tyrosine kinase 2): Ptk2<tm1Heen>/Ptk2<tm1Heen> PMID:19776009
- Smad5 (SMAD family member 5): Smad5<tm1Cxd>/Smad5<tm1Cxd> PMID:10079220
- F3 (coagulation factor III, tissue factor): F3<tm1Dco>/F3<tm1Dco> PMID:8779717
- Setd5 (SET domain containing 5): Setd5<tm1.1Mgn>/Setd5<tm1.1Mgn> PMID:27864380
- Plpp3 (phospholipid phosphatase 3): Plpp3<tm1Stw>/Plpp3<tm1Stw> PMID:12925589
- Fzd5 (frizzled class receptor 5): Fzd5<tm1Mmt>/Fzd5<tm1Mmt> PMID:11092808
- Ubp1 (upstream binding protein 1): Ubp1<tm1Jmc>/Ubp1<tm1Jmc> PMID:15282311

Phenotype: disorganized yolk sac vascular plexus
derangement in the pattern of the primary (honeycomb-like) vasculature of the yolk sac prior to remodeling into a mature vascular network
Identifier: MP:0001723
Synonyms: disorganised yolk sac vascular plexus
Parent terms: is a abnormal visceral yolk sac morphology; is a abnormal vitelline vasculature morphology
